# xenobiotic transport

Organism: Candida parapsilosis CDC317
Source: Gene Ontology annotations
Aspect: biological process
Evidence codes: IEA electronic annotation

The directed movement of a xenobiotic into, out of or within a cell, or between cells, by means of some agent such as a transporter or pore. A xenobiotic is a compound foreign to the organism exposed to it. It may be synthesized by another organism (like ampicilin) or it can be a synthetic chemical.

Genes annotated directly (1):
- MDR1: acts upstream of or within, IEA

Further genes annotated to more specific terms (10):
CDR1B CDR3 CPAR2_110160 CPAR2_200150 CPAR2_213250 CPAR2_405280 CPAR2_600730 CPAR2_603800 CPAR2_700030 CPAR2_703330

Identifier: GO:0042908
Parent terms: is a transport
Child terms with annotated genes: xenobiotic export from cell (10)
